Organism: Homo sapiens
Source: Harmonizome dataset PFOCR Pathway Figure Associations 2024
Set type: pathway
Association: protein-pathway associations extracted from figures in published literature
Measurement: association by literature curation

Genes (8):
BOK, HES1, HES3, HES5, HEY1, HEY2, MSC, TLE1

Set: PMC2287275__F2
Mesenchymal stem cell dysfunction in HGPS (Pathway Figure Optical Character Recognition, )
Study: PMC2287275
Link: https://pfocr.wikipathways.org/figures/PMC2287275__F2.html
